type 2 mitophagy
Bos taurus, Gene Ontology annotations

The selective autophagy process in which a mitochondrion is degraded by macroautophagy in a process initiated by mitochondrial depolarization (mtDepo) followed by Parkin binding, and ubiquitination of outer membrane proteins, to remove potentially harm-inducing dysfunctional/damaged mitochondria.

Identifier: GO:0061734
Synonyms: Park2-mediated mitophagy in response to mitochondrial depolarization; parkin-mediated mitophagy in response to mitochondrial depolarization; PRKN-mediated mitophagy in response to mitochondrial depolarization
Parent terms: is a mitophagy
Aspect: biological process
Evidence codes: IEA electronic annotation; ISS sequence or structural similarity

Genes annotated directly (2):
- TIMM23 (translocase of inner mitochondrial membrane 23): involved in, ISS
- HDAC6 (histone deacetylase 6): involved in, IEA
